Organism: Homo sapiens
Source: miEAA, GO Annotations indirect mature

microRNAs (4):
- hsa-miR-205-5p
- hsa-miR-335-5p
- hsa-miR-582-3p
- hsa-miR-582-5p

microRNA set: caveola neck (GO:0099400)
